Transcription factor: Alkbh5 (alkB homolog 5, RNA demethylase)
Species: Mus musculus
Database: TransmiR v3, ChIP-seq

Level 1: binding at a predicted promoter (1):
- mmu-mir-101c
